GO term: RNA polymerase I transcription regulator complex
Species: Arabidopsis thaliana
Database: Gene Ontology annotations
Description: A transcription factor complex that acts at a regulatory region of a gene transcribed by RNA polymerase I.
Identifier: GO:0000120
Parent terms: is a transcription regulator complex; is a nuclear protein-containing complex; part of nucleolus
Child terms with annotated genes: RNA polymerase I upstream activating factor complex (2); RNA polymerase I core factor complex (2)
Aspect: cellular component
Evidence codes: IEA electronic annotation

Genes annotated directly (1):
- AT1G53200 (TAF RNA polymerase I subunit A): part of, IEA

Further genes annotated to more specific terms (4):
AT1G42615, AT1G49520, AT3G19080, MEE12
